Organism: Homo sapiens
Source: Rat Genome Database disease ontology annotations
Evidence codes: EXP inferred from experiment; IEP expression pattern

Genes annotated directly (4):
- AQP1 (aquaporin 1 (Colton blood group)): IEP PMID:27487831
- SLC4A10 (solute carrier family 4 member 10): EXP from CTD PMID:18165320
- KCNS1 (potassium voltage-gated channel modifier subfamily S member 1): IEP PMID:27487831
- HTR5A (5-hydroxytryptamine receptor 5A): IEP PMID:27487831

Further genes annotated to more specific terms (3):
- BDNF (brain derived neurotrophic factor)
- PPARA (peroxisome proliferator activated receptor alpha)
- TGFB1 (transforming growth factor beta 1)

Disease: intracranial hypertension
A brain disease that is characterized by high pressure inside the skull, the brain tissue and cerebrospinal fluid, has symptom headache, has symptom vomiting, has symptom altered mental status, has symptom papilledema.
Identifier: DOID:9428
Synonyms: elevated ICP (intracranial pressure); Elevated Intracranial Pressure; ICP (intracranial pressure) elevation; ICP (intracranial pressure) increase; intracranial pressure increase; raised intracranial pressure
Parent terms: is a brain disease
Child terms with annotated genes: hypertensive encephalopathy (3)
